plasma cell
Sus scrofa, TISSUES (Jensen lab), knowledge channel; confidence from 1 to 5

A terminally differentiated cell of the B lymphocyte lineage that produces antibodies; plasma cells are oval or round with extensive rough endoplasmic reticulum, a well-developed Golgi apparatus, and a round nucleus having a characteristic cartwheel heterochromatin pattern.

Identifier: BTO:0000392
Parent terms: part of bone marrow; part of bone marrow cell
Aspect: BrendaTissueOBO

Genes annotated directly (2):
- THPO (thrombopoietin): confidence 4, UniProtKB-RC
- A1BG (alpha-1-B glycoprotein): confidence 4, UniProtKB-RC
